Organism: Danio rerio
Source: ZFIN single-gene phenotypes, by affected structure or process
Aspect: biological process

Genes whose perturbation gives this phenotype (2):
- has2 (hyaluronan synthase 2): (disrupted) WT + MO1-has2 ZDB-PUB-070330-43
- hoxb1a (homeobox B1a): (disrupted) rw0Tg + MO1-hoxb1a ZDB-PUB-071118-1

Further genes annotated to more specific terms (2):
atoh1c, prickle1b

Phenotype: cell migration in hindbrain
The orderly movement of a cell that will reside in the hindbrain.
Identifier: GO:0021535
Parent terms: is a cell migration; part of hindbrain development
Child terms with annotated genes: hindbrain tangential cell migration (2)
